# abnormal motor learning

Organism: Mus musculus (genes given as human orthologs)
Source: Harmonizome dataset MPO Gene-Phenotype Associations
Set type: phenotype
Association: gene-phenotype associations from phenotyping studies of knockout mice
Measurement: association by various assays depending on phenotype

anomaly in the ability to repeat a motor task requiring well coordinated movements and balance; measures cerebellar dependent learning (Mammalian Phenotype Ontology, MP_0002804)

Genes (36):
ALS2, APOD, ARL6IP5, ATG4B, ATM, BCL2L2, CERS1, CHRNA4, DDC, DOCK3, FA2H, FOXP2, GJC2, GPR37L1, GRID2, GRM4, HCN1, MAPT, MECP2, MID1, NQO2, NRCAM, NRXN1, PARK7, PCP4,
PEX5L, PLAT, RAC3, RORA, SHANK3, SLC24A2, SST, UBE3A, UNC13C, VIM, ZDHHC13

Link: http://www.informatics.jax.org/searches/Phat.cgi?id=MP:0002804
